Organism: Homo sapiens
Source: DSigDB
Evidence: kinase inhibitor profiling, MRC panel

Targets (2):
- CAMKK2 (calcium/calmodulin dependent protein kinase kinase 2): 13.0% of control activity at 1.00uM
- PLK1 (polo like kinase 1): 4.0% of control activity at 0.10uM; 2.0% of control activity at 1.00uM

Compound: Volasertib
